GO term: P-type ion transporter activity
Species: Candida albicans SC5314
Database: Gene Ontology annotations
Description: Enables the transfer of a solute or solutes from one side of a membrane to the other according to the reaction: ATP + H2O = ADP + phosphate, to directly drive the transport of ions across a membrane. The reaction is characterized by the transient formation of a high-energy aspartyl-phosphoryl-enzyme intermediate.
Identifier: GO:0015662
Synonyms: ATPase activity, coupled to transmembrane movement of ions, phosphorylative mechanism; P-type ATPase activity
Parent terms: is a P-type transmembrane transporter activity
Child terms with annotated genes: P-type calcium transporter activity (2); P-type proton-exporting transporter activity (1); P-type sodium transporter activity (2); P-type potassium transmembrane transporter activity (2); P-type monovalent copper transporter activity (2)
Aspect: molecular function
Evidence codes: IBA biological aspect of ancestor; IDA direct assay; IEA electronic annotation; ISS sequence or structural similarity

Genes annotated directly (4):
- CAALFM_C202490CA (putative acid anhydride hydrolase): enables, IEA
- CCC2 (Cu(2+)-transporting P-type ATPase): enables, ISS PMID:12067343
- PMR1 (Ca(2+)/Mn(2+)-transporting P-type ATPase): enables, ISS PMID:15843378
- SPF1 (ion-transporting P-type ATPase): enables, IDA PMID:23731904; IBA

Further genes annotated to more specific terms (5):
ENA2, CRP1, PMA1, ENA21, PMC1
